Organism: Homo sapiens
Source: miEAA, miRPathDB GO Biological process mature

microRNAs (1):
- hsa-miR-200a-3p

microRNA set: positive regulation of transcription by glucose
